Organism: Homo sapiens
Source: Harmonizome dataset MotifMap Predicted Transcription Factor Targets
Set type: transcription factor
Association: target gene-transcription factor associations predicted using known transcription factor binding site motifs
Measurement: association by computational motif search

Genes (134):
- EFR3A (EFR3 homolog A)
- FUT1 (fucosyltransferase 1 (H blood group))
- CCN4 (cellular communication network factor 4)
- LANCL2 (LanC like glutathione S-transferase 2)
- PFAS (phosphoribosylformylglycinamidine synthase)
- PNRC1 (proline rich nuclear receptor coactivator 1)
- DAAM2 (dishevelled associated activator of morphogenesis 2)
- ZNF410 (zinc finger protein 410)
- HRK (harakiri, BCL2 interacting protein)
- CLSTN2 (calsyntenin 2)
- RCN1 (reticulocalbin 1)
- BBS7 (Bardet-Biedl syndrome 7)
- GLI1 (GLI family zinc finger 1)
- ZMIZ1 (zinc finger MIZ-type containing 1)
- CYLD (CYLD lysine 63 deubiquitinase)
- DNTTIP1 (deoxynucleotidyltransferase terminal interacting protein 1)
- POLR1H (RNA polymerase I subunit H)
- HOXC10 (homeobox C10)
- TRAF4 (TNF receptor associated factor 4)
- LGR5 (leucine rich repeat containing G protein-coupled receptor 5)
- TMEM147 (transmembrane protein 147)
- PRMT5 (protein arginine methyltransferase 5)
- ARG2 (arginase 2)
- PTPRU (protein tyrosine phosphatase receptor type U)
- STK38L (serine/threonine kinase 38 like)
- FOXD3 (forkhead box D3)
- PARD6A (par-6 family cell polarity regulator alpha)
- UNK (unk zinc finger)
- PRKCH (protein kinase C eta)
- FAM131A (family with sequence similarity 131 member A)
- CDX4 (caudal type homeobox 4)
- ZFAND2B (zinc finger AN1-type containing 2B)
- BNIP3L (BCL2 interacting protein 3 like)
- PRDM12 (PR/SET domain 12)
- SMCHD1 (structural maintenance of chromosomes flexible hinge domain containing 1)
- AREG (amphiregulin)
- CRH (corticotropin releasing hormone)
- HAUS5 (HAUS augmin like complex subunit 5)
- RGS3 (regulator of G protein signaling 3)
- MIR423 (microRNA 423)
- RUNDC3A (RUN domain containing 3A)
- FAM222A (family with sequence similarity 222 member A)
- CDADC1 (cytidine and dCMP deaminase domain containing 1)
- MXI1 (MAX interactor 1, dimerization protein)
- SRRD (SRR1 domain containing)
- HAUS2 (HAUS augmin like complex subunit 2)
- PDE7B (phosphodiesterase 7B)
- MLF1 (myeloid leukemia factor 1)
- FOS (Fos proto-oncogene, AP-1 transcription factor subunit)
- AHI1-DT (AHI1 divergent transcript)
- AKR1D1 (aldo-keto reductase family 1 member D1)
- TRIB1 (tribbles pseudokinase 1)
- MUCL3 (mucin like 3)
- FBXO34 (F-box protein 34)
- TTC16 (tetratricopeptide repeat domain 16)
- VWA5B2 (von Willebrand factor A domain containing 5B2)
- MIR4757 (microRNA 4757)
- OXSR1 (oxidative stress responsive kinase 1)
- SST (somatostatin)
- STARD3NL (STARD3 N-terminal like)
- GAPDHS (glyceraldehyde-3-phosphate dehydrogenase, spermatogenic)
- WSB1 (WD repeat and SOCS box containing 1)
- LIPE-AS1 (LIPE antisense RNA 1)
- MAPRE2 (microtubule associated protein RP/EB family member 2)
- NOAZFP (nucleolar atypical zinc finger)
- MED29 (mediator complex subunit 29)
- UBN1 (ubinuclein 1)
- MYC (MYC proto-oncogene, bHLH transcription factor)
- INPP5A (inositol polyphosphate-5-phosphatase A)
- ST7 (suppression of tumorigenicity 7)
- IKBKB (inhibitor of nuclear factor kappa B kinase subunit beta)
- TMEM151A (transmembrane protein 151A)
- NDRG4 (NDRG family member 4)
- MPZL2 (myelin protein zero like 2)
- LEKR1 (leucine, glutamate and lysine rich 1)
- C2CD4D (C2 calcium dependent domain containing 4D)
- ATG16L2 (autophagy related 16 like 2)
- ID1 (inhibitor of DNA binding 1)
- TMEM198 (transmembrane protein 198)
- NTRK3-AS1 (NTRK3 antisense RNA 1)
- UNCX (UNC homeobox)
- PAX6-AS1 (PAX6 antisense RNA 1)
- NAV2 (neuron navigator 2)
- CD2AP (CD2 associated protein)
- ACBD4 (acyl-CoA binding domain containing 4)
- MYCBPAP (MYCBP associated protein)
- UBAP1 (ubiquitin associated protein 1)
- GATA3-AS1 (GATA3 antisense RNA 1)
- IRF6 (interferon regulatory factor 6)
- BABAM2 (BRISC and BRCA1 A complex member 2)
- MEG3 (maternally expressed 3)
- CHGA (chromogranin A)
- DSCC1 (DNA replication and sister chromatid cohesion 1)
- ZMYND15 (zinc finger MYND-type containing 15)
- CLCN3 (Cl-/H+ antiporter 3)
- MIR4686 (microRNA 4686)
- RELT (RELT TNF receptor)
- ZNF473 (zinc finger protein 473)
- KLHDC3 (kelch domain containing 3)
- MIR212 (microRNA 212)
- NEAT1 (nuclear paraspeckle assembly transcript 1)
- SKIL (SKI like proto-oncogene)
- TRAK1 (trafficking kinesin protein 1)
- MCM10 (minichromosome maintenance 10 replication initiation factor)
- ZDBF2 (zinc finger DBF-type containing 2)
- MIR449C (microRNA 449c)
- RAI1 (retinoic acid induced 1)
- FAM174A (family with sequence similarity 174 member A)
- AP2B1 (adaptor related protein complex 2 subunit beta 1)
- PCK1 (phosphoenolpyruvate carboxykinase 1)
- PDP1 (pyruvate dehydrogenase phosphatase catalytic subunit 1)
- CHMP1B (charged multivesicular body protein 1B)
- NFX1 (nuclear transcription factor, X-box binding 1)
- FANCD2 (FA complementation group D2)
- SPAG6 (sperm associated antigen 6)
- DDX19A (DEAD-box helicase 19A)
- MAP1LC3A (microtubule associated protein 1 light chain 3 alpha)
- UCN (urocortin)
- SPATA7 (spermatogenesis associated 7)
- AKIRIN1 (akirin 1)
- HSP90AB1 (heat shock protein 90 alpha family class B member 1)
- RAB11B (RAB11B, member RAS oncogene family)
- SLC18A2 (solute carrier family 18 member A2)
- DLX6 (distal-less homeobox 6)
- MIR3175 (microRNA 3175)
- ZBTB48 (zinc finger and BTB domain containing 48)
- FOSB (FosB proto-oncogene, AP-1 transcription factor subunit)
- SIDT2 (SID1 transmembrane family member 2)
- HLF (HLF transcription factor, PAR bZIP family member)
- HAS2-AS1 (HAS2 antisense RNA 1)
- PVT1 (Pvt1 oncogene)
- LRRC8A (leucine rich repeat containing 8 VRAC subunit A)
- NOLC1 (nucleolar and coiled-body phosphoprotein 1)
- DDX19B (DEAD-box helicase 19B)

Gene list: ATF1
activating transcription factor 1. This gene encodes an activating transcription factor, which belongs to the ATF subfamily and bZIP (basic-region leucine zipper) family. It influences cellular physiologic processes by regulating the expression of downstream target genes, which are related to growth, survival, and other cellular activities. This protein is phosphorylated at serine 63 in its kinase-inducible domain by serine/threonine kinases, cAMP-dependent protein kinase A, calmodulin-dependent protein kinase I/II, mitogen- and stress-activated protein kinase and cyclin-dependent kinase 3 (cdk-3). Its phosphorylation enhances its transactivation and transcriptional activities, and enhances cell transformation. Fusion of this gene and FUS on chromosome 16 or EWSR1 on chromosome 22 induced by translocation generates chimeric proteins in angiomatoid fibrous histiocytoma and clear cell sarcoma. This gene has a pseudogene on chromosome 6. [provided by RefSeq, Aug 2010] (NCBI Entrez Gene Database, 466)
